abnormal coronary vessel morphology
Mus musculus (genes given as human orthologs), Harmonizome dataset MPO Gene-Phenotype Associations

any structural anomaly of any of the arteries or veins that supply blood to the heart or return blood from the heart muscles to the circulation (Mammalian Phenotype Ontology, MP_0010551)

Link: http://www.informatics.jax.org/searches/Phat.cgi?id=MP:0010551
Set type: phenotype
Association: gene-phenotype associations from phenotyping studies of knockout mice
Measurement: association by various assays depending on phenotype

Genes (40):
- THBS4 (thrombospondin 4)
- PLXND1 (plexin D1)
- DNAAF4 (dynein axonemal assembly factor 4)
- TGFBR2 (transforming growth factor beta receptor 2)
- PDGFB (platelet derived growth factor subunit B)
- HECTD1 (HECT domain E3 ubiquitin protein ligase 1)
- PDPN (podoplanin)
- GJA1 (gap junction protein alpha 1)
- SPEG (striated muscle enriched protein kinase)
- RYR1 (ryanodine receptor 1)
- SMARCA4 (SWI/SNF related BAF chromatin remodeling complex subunit ATPase 4)
- LBX1 (ladybird homeobox 1)
- NRP1 (neuropilin 1)
- IFT88 (intraflagellar transport 88)
- SOX4 (SRY-box transcription factor 4)
- GATA4 (GATA binding protein 4)
- ENPP1 (ectonucleotide pyrophosphatase/phosphodiesterase 1)
- MGRN1 (mahogunin ring finger 1)
- MEGF8 (multiple EGF like domains 8)
- TBX18 (T-box transcription factor 18)
- HEXIM1 (HEXIM P-TEFb complex subunit 1)
- PITX2 (paired like homeodomain 2)
- DYNC2H1 (dynein cytoplasmic 2 heavy chain 1)
- ZFPM2 (zinc finger protein, FOG family member 2)
- LTBP1 (latent transforming growth factor beta binding protein 1)
- ITGA4 (integrin subunit alpha 4)
- TDG (thymine DNA glycosylase)
- PLEKHG5 (pleckstrin homology and RhoGEF domain containing G5)
- GPC3 (glypican 3)
- ADM (adrenomedullin)
- TGFBR1 (transforming growth factor beta receptor 1)
- SMAD6 (SMAD family member 6)
- SUFU (SUFU negative regulator of hedgehog signaling)
- RRM2B (ribonucleotide reductase regulatory TP53 inducible subunit M2B)
- SGCD (sarcoglycan delta)
- HSPG2 (heparan sulfate proteoglycan 2)
- FAS (Fas cell surface death receptor)
- JARID2 (jumonji and AT-rich interaction domain containing 2)
- AHR (aryl hydrocarbon receptor)
- VEGFA (vascular endothelial growth factor A)
